GOBP_POSITIVE_REGULATION_OF_BROWN_FAT_CELL_DIFFERENTIATION
Homo sapiens, MSigDB 2026.2.Hs, GO biological process

positive regulation of brown fat cell differentiation

Exact source: GO:0090336

Members (17):
BMP7, CBX4, FFAR4, FNDC5, HNRNPU, INS, METRNL, NAPEPLD, OVOL2, PIM1, PTGS2, RREB1, SIX1, SOX13, TFE3, VSTM2A, ZBTB7B
